Spinocerebellar ataxia type 40
Homo sapiens, Orphanet rare diseases and associated genes

Spinocerebellar ataxia type 40 (SCA40) is a very rare subtype of autosomal dominant cerebellar ataxia type 1, characterized by the adult-onset of unsteady gait and dysarthria, followed by wide-based gait, gait ataxia, ocular dysmetria, intention tremor, scanning speech, hyperreflexia and dysdiadochokinesis.

Identifier: ORPHA:423275
Parent terms: is a Autosomal dominant cerebellar ataxia type I

Associated genes (1):
- CCDC88C (coiled-coil and HOOK domain protein 88C): disease-causing germline mutation(s) (gain of function), PMID:25062847
